# thyroid gland (part 2 of 3)

Organism: Sus scrofa
Source: TISSUES (Jensen lab), experiments channel; confidence from 1 to 5
Aspect: BrendaTissueOBO

A two-lobed endocrine gland found in all vertebrates, located in front of and on either side of the trachea in humans, and producing various hormones, such as triiodothyronine and calcitonin.

Genes annotated directly: confidence 0, Array, continued:
SORCS1, SORCS2, SORCS3, SOST, SOWAHB, SOX11, SOX21, SP6, SP7, SP9, SPACA4, SPAG16, SPAG5, SPAG8, SPATA13, SPATA17, SPATA20, SPATA2L, SPATA3, SPATA6, SPC25, SPCS1, SPG21, SPHK1, SPICE1,
SPINK4, SPOCK2, SPON1, SPRED3, SPRTN, SPRY2, SPRY4, SPRYD3, SPRYD4, SPSB3, SPSB4, SPTB, SPTLC3, SRCIN1, SRGAP1, SRM, SRPK2, SRRD, SRSF12, SRXN1, SS18L2, ssc-miR-2366, ssc-miR-28-5p, ssc-miR-30c-5p, ssc-miR-365-3p,
ssc-miR-708-5p, ssc-miR-92a, SSPN, SSR4, SSRP1, SST, SSU72, SSX2IP, ST18, ST3GAL1, ST3GAL5, ST6GAL2, ST6GALNAC4, ST6GALNAC5, ST6GALNAC6, ST8SIA1, STAB1, STAG3, STAMBP, STAMBPL1, STARD10, STC1, STC2, STEAP1, STEAP3,
STING1, STIP1, STK10, STK16, STK17A, STK26, STK32A, STK32C, STK33, STK38, STMN2, STOML2, STON2, STOX1, STPG1, STRA8, STRADA, STRIP2, STS-2, STX12, STX18, STX1A, STX3, STX6, SUGCT,
SUGP2, SUGT1, SULF1, SULF2, SULT4A1, SUMF2, SUN1, SUPT6H, SUSD4, SUV39H1, SV2A, SVEP1, SVOP, SYBU, SYDE2, SYMPK, SYN1, SYN2, SYNC, SYNDIG1L, SYNGR3, SYNJ1, SYNJ2, SYNPO2L, SYNRG,
SYT1, SYT11, SYT13, SYT9, SYTL5, TACC2, TACO1, TACSTD2, TAF10, TAF11, TAF12, TAF13, TAF1A, TAF1B, TAF3, TAF6L, TAFA3, TAMALIN, TAMM41, TANGO2, TARBP2, TARS1, TASOR2, TATDN1, TATDN3,
TAX1BP3, TBC1D1, TBC1D12, TBC1D14, TBC1D15, TBC1D16, TBC1D17, TBC1D22B, TBC1D2B, TBC1D31, TBC1D32, TBCCD1, TBCE, TBPL1, TBX15, TBX19, TCAIM, TCAP, TCEAL1, TCEAL4, TCEANC2, TCERG1, TCF15, TCF21, TCF23,
TCHHL1, TCHP, TCP11L2, TCTN2, TCTN3, TDRD1, TDRKH, TEFM, TELO2, TENT4A, TENT5B, TESK2, TEX14, TEX2, TEX44, TEX9, TFCP2L1, TFE3, TFEB, TFF2, TFPI, TGDS, TGFA, TGFB1, TGM3,
TGS1, THAP12, THAP3, THAP4, THAP7, THBD, THBS2, THEMIS2, THG1L, THNSL2, THOC6, THSD1, THTPA, THUMPD2, THUMPD3, THY1, THYN1, TIAM1, TIGAR, TIMM10B, TIMM22, TIMM29, TIMM8B, TINAGL1, TINF2,
TIPIN, TJAP1, TLCD1, TLCD3B, TLE3, TLK2, TLL1, TLN2, TLNRD1, TLR8, TLR9, TMA16, TMCC1, TMCC2, TMED5, TMEM101, TMEM102, TMEM106A, TMEM107, TMEM109, TMEM114, TMEM126B, TMEM129, TMEM139, TMEM140,
TMEM145, TMEM150C, TMEM151B, TMEM154, TMEM158, TMEM160, TMEM168, TMEM170B, TMEM176B, TMEM177, TMEM178A, TMEM192, TMEM198, TMEM201, TMEM222, TMEM230, TMEM234, TMEM237, TMEM239, TMEM242, TMEM25, TMEM255B, TMEM26, TMEM266, TMEM42,
TMEM44, TMEM45B, TMEM51, TMEM52, TMEM54, TMEM63C, TMEM79, TMEM8B, TMOD2, TMTC4, TMUB2, TNC, TNFRSF17, TNFRSF1A, TNIP1, TNK2, TNN, TNNI1, TNS2, TNXB, TOE1, TOMM20L, TOMM40, TOPORS, TOR2A,
TOR4A, TOX3, TP53, TP53I13, TPK1, TPMT, TPPP3, TPRG1L, TPT1, TRABD, TRAF2, TRAF3, TRAF4, TRAF5, TRAF7, TRAFD1, TRAIP, TRAP1, TRAPPC11, TRAPPC12, TRAPPC13, TRAPPC14, TRAPPC2B, TRDN, TREM1,
TREX2, TRIB1, TRIM10, TRIM13, TRIM15, TRIM21, TRIM24, TRIM26, TRIM35, TRIM4, TRIM41, TRIM62, TRIM65, TRIM68, TRIM7, TRIT1, TRMT13, TRMT2B, TRMT61B, TRMT9B, TRNT1, TRPC4, TRPM6, TRUB2, TSC2,
TSEN2, TSEN34, TSFM, TSPAN12, TSPAN13, TSPAN2, TSPAN5, TSPAN6, TSPAN9, TSPO, TSPO2, TSR2, TSR3, TSSK4, TST, TSTD3, TTBK2, TTC21B, TTC23, TTC24, TTC38, TTC39B, TTC4, TTC5, TTC7A,
TTC9, TTC9B, TTF1, TTF2, TTR, TTYH2, TUB, TUBA8, TUBB1, TUBB2B, TUBE1, TUBGCP2, TUBGCP3, TUBGCP5, TUBGCP6, TUFM, TUSC1, TXNDC17, TXNRD3, TYMS, TYRO3, UACA, UBA7, UBAC2, UBASH3B,
UBE2B, UBE2G2, UBE2J2, UBE2O, UBE2QL1, UBE2V1, UBE3A, UBR7, UBXN2A, UBXN8, UCHL1, UCK1, UCP2, UCP3, UFM1, UGGT2, UGT1A6, ULK2, UNC119, UNC13B, UNC45A, UNC45B, UNC80, UNG, UNKL,
UPB1, UPF2, UPK1B, UPP1, UPTI, URB2, URM1, UROD, USB1, USF2, USP11, USP13, USP2, USP21, USP35, USP36, USP47, USP49, USP5, UTF1, UTP14A, UTP18, UTP25, UTP3, UTP6,
UTS2, UXT, VAMP1, VANGL1, VARS2, VAV2, VCAM1, VCF1, VDAC1, VDR, VENTX, VGLL4, VIL1, VILL, VIPAS39, VIPR1, VIPR2, VMA22, VPS16, VPS18, VPS26C, VPS33A, VPS37D, VPS52, VPS8,
VRK1, VRK3, VTI1B, VWA1, VWA2, VWA5A, VWA7, VWF, WDCP, WDHD1, WDR11, WDR25, WDR27, WDR3, WDR33, WDR38, WDR4, WDR43, WDR45, WDR46, WDR62, WDR75, WDR76, WDR77, WDR87,
WDR90, WDR91, WDR97, WEE2, WFDC1, WFDC3, WFDC5, WFIKKN2, WHAMM, WIPI1, WIPI2, WNK2, WNT1, WNT10B, WNT2B, WNT4, WNT5B, WNT7A, WNT9B, WRAP53, WRAP73, WRNIP1, WWC2, XIRP2, XKR4,
XPO4, XRCC1, XRCC3, XRCC6, XRRA1, XYLT1, XYLT2, YBX2, YDJC, YKT6, ZBTB1, ZBTB18, ZBTB2, ZBTB26, ZBTB35, ZBTB37, ZBTB7B, ZBTB8A, ZC2HC1A, ZC3H12D, ZC3H3, ZC3H4, ZC3H6, ZC3HC1, ZCCHC4,
ZCCHC8, ZDHHC14, ZDHHC15, ZDHHC18, ZDHHC23, ZDHHC7, ZER1, ZFAND2A, ZFP1, ZFP92, ZFYVE27, ZFYVE9, ZGPAT, ZKSCAN4, ZMAT1, ZMAT3, ZMAT5, ZNF143, ZNF146, ZNF174, ZNF175, ZNF18, ZNF182, ZNF184, ZNF2,
ZNF202, ZNF23, ZNF235, ZNF25, ZNF250, ZNF26, ZNF268, ZNF274, ZNF276, ZNF277, ZNF281, ZNF287, ZNF335, ZNF34, ZNF346, ZNF35, ZNF365, ZNF366, ZNF385A, ZNF395, ZNF428, ZNF438, ZNF449, ZNF45, ZNF451,
ZNF467, ZNF48, ZNF514, ZNF518A, ZNF521, ZNF536, ZNF541, ZNF582, ZNF583, ZNF613, ZNF624, ZNF629, ZNF641, ZNF648, ZNF655, ZNF662, ZNF671, ZNF674, ZNF684, ZNF687, ZNF689, ZNF697, ZNF7, ZNF711, ZNF76,
ZNF777, ZNF787, ZNF79, ZNF792, ZNF81, ZNF830, ZNF831, ZNF839, ZNG1, ZNHIT6, ZRANB3, ZSCAN12, ZSCAN31, ZSWIM5, ZSWIM6, ZSWIM8, ZUP1, ZW10, ZWILCH

Genes annotated directly: confidence 1, Array (4151):
TARBP1, CBFA2T2, WDR48, AKAP17B, COG8, FAM135A, ALG8, PLXNB3, ZNF398, C11orf52, CAPRIN2, ARHGEF5, RNF170, CORO2B, PECAM1, STXBP5, FPGS, CHPT1, PPIF, F1RXG7_PIG, CDK20, MYO5C, RHNO1, DCTN2, FBXO28,
UGCG, NKD1, CDK9, G2E3, ACOX3, NR1H2, TSKU, ELMOD3, GFRA4, SLC25A37, PDCD1LG2, STIL, SH3GLB1, K7GSB8_PIG, MITF, CLEC16A, NNT, ZNF462, DUSP12, NCL, AGPAT5, MTSS1, N4BP1, CLDN23, SPRYD7,
IFI30, SRPX, MFNG, FZD6, PIGV, ANOS1-2, JPT2, VSIR, PSME4, PHKA2, BRD3, LOC102158693, MAP3K9, GARRE1, TRAK2, MST1R, CABCOCO1, ASTE1, SLC33A2, SLC18A2, MAPKAPK3, GATA3, DKK2, PPP1R10, PSMC1,
XRN2, GMPR, NLK, PCBD1, ENO1, DHFR, ARGLU1, RAB30, CDS1, PPP1R16B, ECPAS, BHLHE41, HERC4, NAA50, TNPO3, SLC9A7, TSTD1, SLC5A9, SEMA5A, ICMT, NME7, ZNF862, LOC100154979, VMA21, PIP4K2A,
CDK10, SLC30A1, JPH1, USP3, ELP2, COX7A2, SLC41A1, SLC25A38, KDM5A, STOM, ABCF3, CDK8, SLC7A14, GRIN2C, RSPRY1, AVPI1, ERLEC1, PRDX3, ATP6V1G2, KCNN3, NFKBIZ, KDELR3, HSD11B1, PPP2R2C, LOC100515348,
ANXA6, LIPE, IRS1, FCGR2B, SAP30L, PIP5KL1, ARHGEF6, ALKBH5, GPATCH2, CISD3, PACSIN2, GCN1, SZRD1, KMT2C, CD2, MAP1LC3B, NDEL1, ARID1A, SYAP1, RBL1, ANGEL1, ITGB1, UXS1, EIF3A, DPP9,
COX17, TAP1, ETFB, HMGXB4, ATXN1L, AKAP9, RBSN, SAMD8, NUMA1, SETDB2, ZXDC, UROS, GLS, TRNAU1AP, DOCK9, PI16, UBALD1, STXBP6, LSR, CLDN10, PPARA, SESN3, INTS9, TMEM87A, INHA,
ABCB10, RIPOR1, ENPP1, VPS36, WTAP, ATP2C1, TSTD2, ALDH4A1, TES, DIO2, RNASE1, KAT6A, ETFA, CREB3, NRBP1, DCAF17, MAU2, RAB11FIP4, HDHD2, CCDC82, LRRIQ4, CSRP2, DPP10, PCNX1, PTPN1,
A0A5G2QBT0_PIG, TBC1D8, ALPK1, DNAJA1, GUCA2B, U2AF1L4, UBE2A, WDR31, HP1BP3, RPL10A, LIFR, STEAP4, TRAPPC8, ASPH, TENT5C, RTF1, CD302, RCBTB2, OGN, EIF3D, ING3, SLC9A8, CPD, C1orf210, REV1,
CLUH, LYST, CLMN, MRPL39, LPIN3, FBXO9, YIPF2, MBP, CLCF1, PEX5, ZC3H12C, MTMR3, ALG2, TMEM204, SSR3, LDLRAD3, SLC25A11, TMBIM1, PRPF3, PALS2, RAB40B, PSMC5, TMTC2, CAND1, TGFB2,
SCRN2, ACAA2, POT1, HIVEP2, DENR, IL17F, ZMYM4, TCP1, SLA2, PRSS12, CHGB, PDCD11, PPWD1, ATG7, DNASE1L3, QPRT, VAMP2, USP32, KHDC4, SLC25A13, ARHGAP6, AMOT, CCT7, POLH, RER1,
CALCRL, PHRF1, OFD1, FOXN2, TRIM44, ANKRD10, DDX1, SSTR5, MADCAM1, PLCB1, ZNF142, CPE, WDFY3, CIZ1, ARMCX3, PHF12, RET, POLR3K, HEXIM1, BSCL2, MAP1B, NFKBIA, ARL8B, RHCG, PPM1F,
GMCL1, DOCK5, VAV3, LMAN1, MAP3K7, NBEAL2, EDRF1, RUNX1T1, CKB, PDGFRA, CHN1, PI4KB, BNIP3, RBM15, CCNK, MDGA2, CRHR1, SSR1, SYCE2, PDCL, SENP5, GPBP1L1, MYCBP2, GORASP1, TXNRD2,
EFR3A, DACT2, SMC1A, TMEM203, THOC1, HIP1, AAGAB, DHX37, RAI14, KTN1, PREP, FAM53B, DCAF6, ARHGAP24, PDSS2, PHKB, LOC100522569, RGMA, NDFIP1, CRTC2, RAB22A, CCT3, DELE1, MRPL48, DLC1,
DENND1B, HCFC2, GPD1, MED23, ITGA6, ARL2, CDC42SE1, LOC100623255, EMC10, CYTH4, BACE1, DKC1, HADHA, PHLDA1, TLR2, DES, ACBD3, FXYD7, UNC5D, LOC100156664, MFSD11, RSL1D1, CRAMP1, TADA2A, SLC35E3,
PPFIBP1, LRP10, UBFD1, LOC100624152, RNF2, ABHD12, CRLF3, TRAF1, IFRD1, FBXO11, TMEM184B, SERPINF1, PXMP4, MACROH2A2, SNRPA, LAMA2-2, ADCY1, GUCD1, PRMT2, A0A286ZS34_PIG, ABCA5, TSHZ1, IGFBP4, RCC2, PIGN,
NOL11, CA10, ELF2, PSMD1, CLASP2, AEBP2, TP53RK, MAPK10, VGLL3, OBI1, JUP, ZBTB43, POPDC2, CPEB3, PHF2, THOC2, ZNF770, SLC30A4, SMO, BCL6, TRIAP1, SLC25A21, SND1, POPDC3, SKIC8,
ATP13A3, CST3, SPPL2A, SUOX, I3LLG5_PIG, HDGFL3, DHX57, STAG1, PSMB7, DXO, VPS13D, CYP3A22, VPS41, GGA1, MRPL14, SH3BGRL, SLC25A4, SRP68, PLOD1, NGLY1, RASSF2, SLC39A14, CINP, LMF1, MORN2,
ANKRD13A, WIPF1, TAF15, FAM171A1, MTHFSD, MIR23B, MAVS, CNOT4, PDK4, ABI1, MIS18BP1, DNAJB5, LACC1, TCEA1, NPC1, GPC6, FBXL3, ZNF106, CYTH1, PSEN1, CYBB, WARS1, DNASE1L1, RUVBL1, ACACB,
TSC22D2, AKAP11, ARHGEF40, ANKRD6, DPF2, TAL1, AIFM2, DICER1, CDK6, BCLAF3, ALDH5A1, MKNK1, SHISA9, CACNA2D2, GRB2, BAIAP2L2, EFHD1, TMEM184A, ARID1B, MAMLD1, LOC100515643, DHRS7, MID1, KCNC2, F1RIK6_PIG,
PTAR1, ESRP1, MRPL38, MYNN, PLAGL1, ANK3, EHHADH, FITM2, RPL7, FMO1, DDR2, NFYC, TFRC, LDB1, DHX32, UHMK1, PSMD10, NME6, SHQ1, RTL6, LRRC40, MCMBP, WWOX, DAAM1, MGRN1,
AASDH, PARD3B, MSL2, NR3C1, HIRA, CUL7, SCFD2, EIF3E, PNPLA2, AFF2, B4GALT5, PHEX, NIPAL1, HERC2, PLEKHA1, KDM3A, SEC61B, OR13G1, GNL1, FHL2, MPPE1, CD2AP, PDGFD, RAB31, DEK,
TBC1D30, UBD, LRBA, SETD1B, LIPA, SLC25A24, HNF4A, UBE2Z, LOC100152710, FRMD3, SUPV3L1, CNOT3, XPO6, PAK6, RXRB, MIR383, ZNF436, COL5A2, PCSK1N, ILDR1, PLIN1, GAL3ST1, TENT5A, ERC1, JAG1,
UFD1, SLA-DQB1, CRISPLD2, NACC1, ZNF512, EIF2B1, CASD1, MIR212, CASP3, SCAF11, HLCS, KDM5B, APOD, C9orf72, TLE4, GNAZ, ARRB2, TRAK1, TMED4, SLC35G1, SLC35F5, LRRC41, LOC100152940, PYGL, GIT1,
MYO5B, LAMTOR4, RAB11FIP2, SLC16A7, TRPM3, FAABTP, NID2, PREX1, ACBD5, TPD52L1, MTF1, ABCC10, XKR6, ARPC5L, GRAMD1A, LOC110258642, ATXN3, MTSS2, SLC6A17, EFCAB7, AZIN2, SLC35B3, ZHX1, OGT, SGSH,
LYVE1, CACNA2D1, HPS1, NOL4L, MIR185, DRAM2, UBXN7, VANGL2, ARFGEF3, PSMB1, TWSG1, PIH1D1, CHCHD2, OR6V1, PRR13, UBE3B, POGZ, DGKQ, NOL3, TFB1M, TMEM175, SS18, CCDC14, GTF2B, MKRN1,
DDX50, CREBZF, ZMPSTE24, CUTA, LOC100514909, DDX28, CHCHD3, PCGF5, PTPRC, RIPK2, SEC24D, RTCB, ERG, BSDC1, CBL, KCTD1, PDE5A, VPS72, OMA1, RNF167, PLEKHA8, ADCY9, ANKFY1, TAOK2, RABEP1,
ITSN2, ASCC3, HADHB, NT5DC1, NUP85, RPP38, FEN1, CPPED1, CSTF3, GNAI3, MRPS18A, RAMP2, PTRH1, KIF2A, KLF12, SFRP1, SMARCA2, RWDD4, P4HA3, FBXO33, FAXC, LDB2, NOVA1, ALG13, TBCD,
RNF144B, VASH1, PLCG1, KAT6B, GSTM3, PPM1A, SMARCC1, ANKH, APAF1, DEF8, TXNL1, NRM, ORMDL2, BFAR, SECISBP2L, TP53INP1, LANCL2, SRRT, FGD1, PRR30, DDX54, GOLGA3, HINT1, ANGPTL2, ARL2BP,
ACAT1, MIR149, TNRC6B, ACOXL, SUMF1, LOC102164547, PARP3, H2AC20, TCF25, PROCR, HDDC3, DPP6, SCART1, SREK1IP1, BTAF1, PSMD8, PTPN3, TULP4, PHB2, EN2, UBTF, DENND1A, FHIP1B, OLFML3, TMEM255A,
FGFR1OP2, C14H12orf43, UMPS, COPS5, MICU1, EIF1AY, THOC7, A0A287AX26_PIG, SLC38A12, HOPX, DZANK1, MEGF6, NCS1, SNX2, FAM120A, MOSPD2, PIP4P1, MIR505, TMEM63A, BET1, TMEM115, FOXN4, ANKRD34C, CMTM6, MLH1,
TAB1, SYNGR1, ACSS3, DNAJB12, GPHN, DCTPP1, TAF2, WWC1, MCFD2, TNRC18, PELI2, RCSD1, AGTR1, FMO5, LZTFL1, ssc-miR-296-5p, TTBK1, PAFAH1B2, COL2A1, SMU1, A0A5G2QED1_PIG, LRTM2, MNAT1, JMJD8, ABHD13,
NR1H4, MSL1, RILPL1, GALT, R3HDM1, SRSF6, LPP, ITGA1, CTPS2, LOC100523244, PTPRS, NCBP3, SPATS2, PLPP5, SESTD1, ATP6V0A2, PARP8, INPP5K, SNX7, LOC102167001, TRADD, PRKCH, XPA, ARPC5, EPC2,
UBE2W, A0A287B5Q2_PIG, BABAM1, KIF1B, WSB2, RNF40, ZFC3H1, GTPBP1, RCN2, ICE2, A0A287B6P1_PIG, PPARD, DNAJC15, NAPG, TXNRD1, CPLX1, LOC100522401, PSMD7, KLHL9, CHORDC1, K7GKB8_PIG, AAR2, UQCR10, ACAD11, PABPC1L,
SORL1, POP7, NHEJ1, IFNGR1, HS2ST1, AEBP1, GXYLT2, FCSK, PLEKHM1, AIF1, IRF9, SH3GL2, RNLS, VEPH1, RPL21, C20orf194, EMSY, ERCC8, COX7A1, SFT2D2, HEXD, TGFBR1, XPNPEP3, PARG, NES,
MED1, K7GNK3_PIG, ANKRD12, SDE2, TMEM245, LOC102165849, SPECC1L, ADAMTS10, KLHL2, DEPDC5, RBM17, CD36, TRIO, INPP4A, IKZF5, ECI2, FZD4, AGPAT4, GYG1, ALMS1, IGF2BP3, SEC23A, NEDD1, LMBR1, PLXNA4,
SLC25A29, ssc-miR-455-3p, VTN, GMDS, ABR, CAMKK2, RASA2, TOP2A, PDP1, VSIG10, KRT10, HMGCLL1, SF3B4, HDAC6, H2AZ1, XPO5, ZNF703, HTR1E, SLC30A5, DDHD2, TMEM67, F1S1H9_PIG, BLZF1, TRRAP, COQ9,
TOR1AIP1, BUD13, SERTAD2, HIF1AN, EIF4A3, LOC100153598, HSPG2, ACOX2, HACE1, NKX3-1, KANSL2, ATG3, NIFK, ARID4B, NMNAT2, EEF1D, COPS2, MFGE8, CPSF3, RAB18, PLTP, CDKL2, ITPKC, CCNC, BEX3,
SLC25A28, ENOSF1, RGCC, NT5E, UBTD2, ESCO1, LRCH3, DYNC1LI2, MIR874, SNRNP40, PAPPA, FZD3, MAP2, ARPC4, KITLG, SOS1, FHOD3, GPER1, OGFOD1, LOC100518170, PYGB, LPAR1, LAMC3, ODR4, APBB2,
EMC1, ILK, PLK4, FGF12, CHM, LRIG2, CYB561, TMEM131, MRPL47, RRAS, FAM168A, ZNF329, SNX5, DPYD, CEP95, VBP1, DDHD1, LOC100154757, NUTF2, SMYD2, UBE4B, SESN1, LOC110259080, ORC4, NR2C1,
LOC100155572, TIMM50, ANAPC15, AGAP1, SLC11A1, ATP6V1B2, KCNK1, RBKS, PARN, BAG5, RBPJ, SMAP1, CTSA, NCKAP5L, GLCCI1, MOSPD1, PLEKHA5, MMS22L, TMUB1, SMARCAD1, ALOX5, METTL6, WWTR1, PRKAB1, CEP350,
KIF13B, PARD6B, FGD4, TUT7, ABRAXAS2, ROCK1, KPNA3, EML4, UBXN2B, JADE2, ATP5PO, TCTN1, MARVELD3, PDGFA, SLC61A1, CSF3R, USP54, TAF4, PDE3A, XYLB, PCF11, KPNB1, LOC100525350, YLPM1, SIKE1,
PGAP1, SPCS3, AHR, IRF2, RPRD1B, ING2, RETREG3, NFXL1, ZFYVE21, UBE2N, ADAMTS6, ORMDL1, HSPA13, ANKRD40, PDS5B, TNFAIP3, RBM22, RNF19A, ATP11C, PIGP, KDM8, ATP8B1, GNRHR2, RIF1, SLC41A3,
PAF1, NTRK2, ARHGEF17, WSCD1, LOC102162486, ARMH3, AHCTF1, BLNK, MDC1, MAPKAPK2, MTMR7, TAPT1, CLN8, FBLN1, ABHD5, KTI12, ATPAF2, KRTCAP3, PEX1, NARS1, SLC35B2, I3LKY7_PIG, RSC1A1, NQO2, ATRNL1,
RCBTB1, APMAP, EFTUD2, ANO6, PDZD8, CHST3, MED9, DUOX1, SOD3, SLC10A3, THRB, DUSP11, CEP85, SEPTIN11, ZMYND8, MYO5A, NCCRP1, LRRFIP1, UBR1, METTL4, CCRL2, LAMB2, KATNA1, NUP214, RERE,
SYNE1, AP3S2, RAB9A, EXOSC10, FYTTD1, SAR1A, CHUK, MINPP1, PYROXD1, LOC100519473, SLIRP, SPRY1, PDLIM5, ANXA1, MCM3AP, DRG1, OXCT1, RAB11A, CDH23, GPR137B, PSKH1, CDKN2B, NR1D2, AAMP, ABCC5,
NKRF, CAB39, SAP130, SLC4A3, CD44, OAS1, KCTD12, MIMS2, ACO1, SASH1, BACE2, WWP2, CDC42EP4, PARP16, SIPA1L1, AP5Z1, PRUNE1, PDPK1, CHGA, MED12L, RALGDS, EP300, ABCA6, WDR35, HIBCH,
SNX30, REPS2, SYNDIG1, CNOT8, CDCP1, CSGALNACT2, EBAG9, GTF2IRD1, CCL28, DSPP, CLTC, TOM1L1, REPS1, CNOT7, SLC9A1, DTX3, TSPAN7, SLC2A4, ENOPH1, CDK13, SDK1, ARNT, NOP53, XK, GPRC5B,
NCBP2, GMPR2, REXO5, LXN, WASHC4, PLEKHA3, BTBD1, SNX19, NDUFB9, TBCK, CLIC5, ANP32A, LOC100514282, MTIF2, SEC11C, ARL15, LIMCH1, BHLHE40, LOC100154128, UHRF2, SRPK1, C12orf49, LSM6, TOX, KAT8,
ERP29, C1QTNF6, RNF145, ZNF280C, UNC50, HNRNPAB, HDAC5, EXTL3, TCEANC, TDP2, GNG10, STK24, TMEM259, BTC, TRIM23, ZDHHC17, PTPN21, PSMD3, SLC17A5, BCAP31, NAA35, CCDC149, UST, TXN2, ELF1,
F1SDC8_PIG, ZNF445, XIAP, GGT7, TAF5L, UBL7, PHB1, CXXC1, PJA2, AMZ2, DIP2C, RGL1, SPAG9, IP6K1, RBPMS, CCDC88C, FH, FURIN, SLC40A1, ST7L, SCARB1, TBC1D22A, GAPVD1, NSDHL, HECA,
TMEM185A, DHX15, FARP1, GSTA4, GLO1, MUC1, PRKAR2B, PRXL2C, COMT, RIDA, SOCS3, TBC1D8B, MON1A, MTARC2, HEPACAM2, COL22A1, MED7, SQOR, ZNF572, FANK1, CLEC3B, FAM13A, SKA2, CDK18, CHD4,
EXT1, CD3D, DNAH11, VPS13A, LOC100524144, RSRC2, RNGTT, STRIP1, WASF2, CAMSAP2, LOC100513517, DGUOK, ASB6, ITPRIP, ALG6, ATE1, FNBP1L, LONP2, CCDC71, EGFR, ZKSCAN1, TM4SF1, MOSPD3, TTC13, NNAT,
SLC38A5, ITGA5, CYGB, NABP2, GALNT2, BRIX1, COG4, USF1, UBXN4, CYP4V2, MALT1, ARHGAP31, KCTD9, ELP1, VPS4A, ITGA9, DGCR8, PLA2G2C, MIR320, PDAP1, CD1D, MAPK14, GLYR1, NDFIP2, SIDT2,
ZNF75D, C1QC, DDX10, SERPINE1, MAP4K4, HABP4, SHC1, MYO6, SLC29A3, NXN, TPPP, RPL32, STK3, C1orf112, DYRK1B, MBTD1, CHMP2B, LOC100622590, LZTR1, RAD21, PABPN1L, MGMT, MCUR1, ATP6AP2, CMTR1,
FNBP1, MRPL19, ANAPC13, NPEPL1, SH3PXD2B, XRCC5, POLR2A, RABIF, CCDC39, EHMT2, TTC39A, ANKRD49, SCNN1A, UQCC2, DCTN1, EEFSEC, FBH1, SMAP2, KCTD5, RGS10, AP1S2, GPS2, TSEN15, DVL1, POM121C,
BCL6B, NREP, CCNY, DENND2D, PHF1, FAM76A, RB1, LZIC, ERO1A, VPS39, ARHGEF3, LGALS7, GHSR, ADK, GLRX5, PEX14, HSDL2, RPL24, HHIPL1, ANKRD16, PDCL3, TOMM34, KCNJ15, TANC1, ARSB,
CHST15, PEBP1, OCRL, DOP1A, SELENON, EAPP, SCO1, SLC16A11, ZNF565, PRKAB2, CIDEC, GABARAPL2, PAX2, CRAT, MGST3, FUCA1, TMEM178B, FUT1, FAM169A, SAV1, RAB3GAP2, HM13, CDC42BPB, LEPROT, ELL,
SLC25A36, ZEB2, ALAS1, F1RNZ2_PIG, HSPH1, HECTD1, SRSF5, RTL1, NQO1, LOC110255326, DGKA, KCTD3, PLEKHB1, RWDD2A, ALDH6A1, NTN1, ZCCHC24, SELENOM, MPDZ, RHPN2, GPRC5C, ATOH8, BPNT1, OPRK1, HIBADH,
MBD5, IVNS1ABP, KRAS, SEC24B, MYH1, CHMP5, TTC39C, CAB39L, OSTF1, PPIG, MMP15, NIF3L1, ECHS1, DCAKD, NSUN2, METAP1, EHD1, PAN2, VDAC2, MIGA1, NEK7, PGM2, CUX2, RNF44, ABHD3,
BLOC1S2, GAP43, CACHD1, MAPK4, USF3, ZBTB16, USP19, NAGA, HRH4, GRHL2, CHDH, SUPT7L, ARHGEF26, ARFGEF1, PARL, TMEM63B, TPM2, GAN, ZNF384, HIC2, CRKL, STX2, PDCD4, CD37, BACH1,
EXOC5, STYX, ATP8A1, SPNS2, BCL11B, VTA1, SRSF3, SGCD, SQLE, PRPF40A, NUP50, RALGPS1, FYN, PANK2, GFUS, RHOH, PGM2L1, AREL1, STARD3, ZMYM5, OSBPL3, ITSN1, OSTM1, TNFRSF12A, PTPN12,
ST3GAL2, PAN3, LIMS1, TAGLN, TEAD4, CREBBP, CUL2, UBA6, SLC35B1, EYA3, ADAMTSL3, FIS1, AHNAK2, NOM1, SLC2A10, POLR2B, NDST2, MFN2, PGM5, SRC, CSTF1, UBP1, A0A287ATV8_PIG, FAH, RAB13,
LRIG1, SLC19A2, PANK1, TYSND1, SAP30BP, ANAPC4, RAB19, ABCC1, RAB36, PEA15, GALNT11, ZNF511, ATP5MC3, CLNS1A, CRADD, LOC100524431, PDIK1L, RALBP1, FTSJ1, SUCLG2, FCN2, TLE1, HOXB3, MIR107, PKP4,
CDAN1, CFH, TEAD3, GPX8, ORMDL3, SNX25, FASTKD4, ZDHHC20, RNF111, CRBN, GOLM1, LIMK2, CSF2RB, CDKN2A, VPS26A, AFTPH, SCG3, EHD4, FAM177B, ATP7A, PHTF2, METTL9, LTN1, SYNE4, DLGAP4,
TLN1, PCNX4, DNAJC13, ACTL6A, SCAI, NDRG1, MSMO1, METAP2, MTFR2, COPS3, TNFRSF18, SMG6, SFMBT2, LSM14A, ANXA4, SLC38A6, NR1D1, DHX35, VSTM2A, KYAT3, SPTAN1, KIF7, PI4K2A, FKBP15, SMIM15,
SCAPER, PUS10, TRIM39, SLC60A1, PUS1, CNPY2, USP4, FABP5, ACTR3, SBF1, FKBP5, CELSR1, IFT122, HYCC2, TXLNG, MSRB3, SEMA4D, BMP6, COX7C, TMEM68, RPAP2, MRPS15, PARK7, DPY19L3, MPC2,
PDZD11, TCF7L2, CDH22, GTF2I, CTNND2, MAN2C1, C12orf4, TBC1D10A, GPC3, GNPTG, OSTC, EIF2B5, MSANTD2, COG2, SGF29, RPS7, ZNF239, LOC102159861, PLXNC1, GART, CTBP2, FLRT2, MAPKBP1, SCAF8, AHI1,
INTS14, VKORC1L1, TM2D3, CDC25B, MICALL1, KATNIP, PLXNB1, RIC8B, FBXW4, TRUB1, MARK4, MAPKAPK5, IPO8, ARPIN, CPXM2, GGNBP2, ATP23, ACIN1, LOC110257159, KLHDC3, LRATD1, ARAP2, PCLO, COL8A1, UBE2Q1,
COMMD4, LSG1, PPP6R3, SOX9, MFAP2, LRRC47, ACER2, ATAD2B, VPS53, TCN2, ANTXR2, ACVR1, PAXBP1, WDR59, TMEM37, COX5B, MFAP3, ZNF518B, ALCAM, NIT2, NDUFS2, PCDH19, RETREG1, COMMD1, CELF2,
GTF3C5, HSPA12A, TMEM191C, STK40, COL11A2, BTBD3, EMG1, RNF114, TOP2B, EDEM3, NASP, DCUN1D3, WBP11, NBN, EI24, FAM120C, FXR1, AGO1, CCT8, NRIP1, AHNAK, SYT12, ALDH2, EXOSC8, CSNK1G1,
RAP1GAP, TMEM43, DDX42, GDI2, IRAK4, RNF125, TP53BP2, MRPL46, NALF2, COPS4, SLC71A1, IER3IP1, CASP8AP2, GMFB, RNASET2, TTC14, DIAPH2, DLL1, NDUFAF3, FRAS1, MNDA, ZNF507, BPHL, IRAK2, C20orf27,
SERPINB9, RIOK3, RANGAP1, ITPR3, EIF1AD, TTC3, ARHGAP32, STRN4, ZC3H15, C12H17orf75, NPW, RNF144A, ZNF606, PRIMA1, MECP2, USP30, PLOD2, GGA2, RHEB, MIR1343, PPP1R12C, STK25, SRSF4, RBM6, ATP8B2,
CAMTA2, DHX16, PFN1, HAND2, MARCHF6, NHERF1, NANOG, RIMKLB, PTPRE, CACNG4, PEDS1, CCL5, SLC7A8, SRP9, BCR, MIOS, KIAA0930, UBXN1, LEMD3, AFG2A, CNRIP1, SLC41A2, IFI44, SLC38A9, CDK16,
ATG13, A0A5G2QDW9_PIG, RAPGEF2, FMNL2, MTHFR, LYZL6, CWC22, CHST10, CRYAB, MIEF1, FRRS1, SMARCB1, GAS6, HEATR5B, TOMM20, COBLL1, NFYB, NRSN1, DCAF11, NFASC, ASPDH, METTL16, ATL2, TDRD3, ITIH5,
TJP2, SPAG1, PPIL3, RGS20, MARCHF5, TMEM165, GTF2A1, C1QTNF2, FBXO8, DNAJA2, SPINT1, DONSON, LOC100521877, MAK16, ACADSB, TPX2, CLPB, SERPINB1, LONRF3, QTMAN, NELFE, WHR1, EIF3J, RIC1, ELN,
AKTIP, PRSS36, GAMT, ARHGEF16, UFL1, CPED1, SP2, ERO1B, RPA1, RNF139, SETDB1, MRPL13, RUFY2, ENTPD6, GALNT1, LOC100513346, PMM1, ssc-miR-139-5p, CAVIN2, TMX3, LOC100737060, PITPNA, ELOB, PLEKHG2, TRA2B,
MAN1C1, SLC49A4, SH3YL1, TMCC3, HR, USP15, LRRC27, RPL13A, CEP295, CYTH2, PCSK5, GYPC, EIF4A1, HS6ST1, WDR26, CCDC80, SENP3, KAT14, TTC7B, ALDH3A2, ORC3, PITPNM3, UPRT, SUPT4H1, ACACA,
USPL1, TM4SF20, SUSD3, TAB3, PLXND1, SZT2, NAA10, BMP2K, CREB5, ERLIN2, ssc-miR-1249, GGH, UIMC1, NPR1, SLC25A26, MMUT, COQ2, GOLGA4, EGLN1, NLRC5, RAB29, TIPRL, SRGAP2, OAT, SARM1,
TTI2, ID4, F8, PLBD2, POLR3A, NAP1L1, ADNP2, DOCK1, NR2F1, SMARCA1, CNPY3, ASAP2, DYNC2H1, SEPTIN5, ZRANB2, VPS54, VPS4B, ARMH4, UBE3C, SCYL2, CLPTM1, SETD3, BCL9, TWF2, NEK9,
ZNF318, CWC25, LAPTM4B, GOLGB1, CD58, PSPC1, WDR70, MYLIP, PDE8A, SRCAP, KDM1A, CLDN7, RAN, CDC42EP3, PHGDH, SHANK1, LIG3, ESAM, MIF4GD, MIR7-2, HCN3, LUC7L3, NUBP1, LZTS1, TMEM33,
WT1, STRADB, SCLY, RANBP17, SYNE2, CSPP1, CCDC6, TMC7, SCGB3A2, CAPG, GNB2, ZC3H13, SALL2, LSM1, GPAA1, STIM2, LOC100737265, ADH5, SLC25A12, ADGRL4, GRSF1, HNRNPDL, TMTC1, PRR14L, LOC100624329,
FBXW5, SIGIRR, RBBP9, NCOA4, MIR370, LOC100153340, TLR5, CNPPD1, C11orf54, MYSM1, SMARCAL1, PEPD, PDCD5, TMEM213, ARHGAP12, DCAF1, GID8, ZFAND5, F8A1, LOC100157955, PRKN, PSMA3, CDC42BPA, TRIM47, KIAA1549,
DCP1A, SEC23B, TRPV4, CCT2, CLCN5, FUT8, AMFR, NMD3, RPL14, ZNF292, LRRC8A, SHTN1, DCAF12, PINX1, CCL19, BRK1, MIA3, DOCK7, ENPP4, PSMD11, ACTR3B, DGKH, PTPRB, SH3RF1, KANSL3,
STBD1, HECTD3, TMTC3, AZI2, BICRAL, MIR210, SOX17, CDKL5, ASPNAT, PPP6R1, PHF19, PRELID3B, ITPK1, ZMYM2, F1S0K0_PIG, POU6F1, DGKD, OGFOD3, PRPF6, ZKSCAN8, MAP3K1, SLC37A4, ZC3HAV1, LARP4B, ANKRD44,
IL4R, MRPL45, USP6NL, HMG20A, BTBD7, GNL3L, EXOC7, P2RY14, PAPSS2, PRKCE, DAB2, PPP4R2, PELO, NAV1, GPRIN1, COX4I1, GPM6B, NDUFB2, CCL21, RHOU, LSMEM2, BCL2L13, RAP1GAP2, SLCO1A2, SPG7,
DCAF8, DPEP1, OBSL1, CASTOR1, PSIP1, DENND5A, PLOD3, CCT6A, NHS, AURKA, FOXP4, GAS7, IGSF3, VPS13B, AVEN, GNG2, FGFR1, REXO2, TMEM260, FKBP14, C6, RPA3, CPSF6, TRDMT1, THBS1,
ANAPC7, ZNF326, LOC102166678, ANKS1A, STUB1, EPB41L2, NRF1, SLC3A2, ssc-miR-199b-5p, BNIP1, SSH3, MCM8, SBDS, FEZ2, LOC100521562, KIZ, C1orf53, MIR133B, ISG12(A), EXOSC9, LDAH, ZBTB47, ATG2B, CTIF, SLCO2A1,
DESI1, SPO11, PCNA, HSD11B1L, EPB41, RAPH1, XPO7, DDX3X, AUP1, AMIGO1, GALR3, RRP15, LOC100515534, CHMP3, RFX3, FAXDC2, ATP5MF, POLR2M, SLC35B4, CNTN4, CRTAC1, OSCAR, ELF3, ANKRD28, PGS1,
PLEKHG3, KIAA2013, RBM5, TNFRSF11A, TTLL12, DNM3, PIP4K2B, NIPSNAP1, MAP2K4, IKBKB, ARHGAP17, NUP98, CERS5, BMP7, ADCK5, SGMS2, CNOT11, LATS1, ZNF800, MIR342, NTAN1, ARIH2, RPS18, ARHGAP42, MIR195,
CA2, PPP6C, IFT52, GALNT10, DCUN1D5, ZDHHC9, TAF4B, RPF2, COQ6, ZFAND2B, NIBAN1, GPANK1, LAMP1, MIR338, FAM174B, MYBL1, MIR182, MIR326, SSBP4, MON2, MDN1, TUSC3, ADHFE1, RMDN1, KCNMB1,
F1RJS7_PIG, DENND10, PPM1B, REV3L, LOC100522887, RGS6, MYO1E, RHOJ, SEC24C, CIB1, ITGA2, ZNF618, HEBP1, SLC25A17, SERTAD3, PABPC4, PHETA2, ECH1, M6PR, CITED1, ZBTB11, ALG3, TRIM27, PLIN2, ANGPT2

Identifier: BTO:0001379
Parent terms: is a endocrine gland; part of throat
